Organism: Xenopus tropicalis
Source: Alliance of Genome Resources disease annotations
Evidence codes: IEA electronic annotation

Associated genes (1):
- pecam1 (platelet and endothelial cell adhesion molecule 1): marker via orthology, IEA based on PECAM1 (Hsa)

Disease: babesiosis
A parasitic protozoa infectious disease that has symptom mild fevers and has symptom anemia described as malaria-like symptoms caused by a protozoan of genus Babesia, which reproduce in red blood cells and cause hemolytic anemia. They are transmitted by Ixodid ticks or by blood transfusion. Babesiosis is a zoonotic disease.
Identifier: DOID:9643
Synonyms: Babesia Parasite Infection; babesia parasite infections; Babesiases; Babesiasis; Babesioses; Human Babesioses
Parent terms: is a Tick-Borne Diseases; is a Protozoan Infections, Animal
